Organism: Homo sapiens
Source: Harmonizome dataset GeneRIF Biological Term Annotations
Set type: biological term
Association: gene-biological term associations from literature-supported statements describing functions of genes
Measurement: association by literature curation

Genes (1291):
AATF, ABCB1, ABCB8, ABCC11, ABL1, ABRAXAS1, ACE, ACHE, ACKR1, ACO2, ACR, ACTN3, ACTR8, ADAM10, ADAM17, ADAMDEC1, ADAMTS13, ADAMTS4, ADAMTS5, ADIPOQ, ADORA2A, ADORA2B, ADORA3, ADRB2, AGER,
AGT, AGTR1, AGTR2, AHR, AICDA, AIFM1, AIM2, AIMP2, AKR1B1, AKT1, ALB, ALCAM, ALDH1A1, ALDH2, ALDH3A1, ALKBH8, AMBP, AMH, ANGPT1, ANGPT2, ANGPTL4, ANKK1, ANXA1, ANXA2, ANXA5,
AOC3, APC, APEX1, APEX2, APIP, APLF, APOA1, APOB, APOBEC3A, APOBEC3B, APOC3, APOE, APP, APTX, AQP4, ARC, ARID3A, ARL6IP5, ARRB1, ASF1A, ASIC1, ASPN, ATAD5, ATF3, ATG12,
ATG13, ATG5, ATM, ATMIN, ATP6AP2, ATR, ATRIP, ATXN1, ATXN3, AURKA, AURKB, BABAM1, BACH2, BAG1, BAG5, BAG6, BAK1, BANF1, BANP, BAP1, BARD1, BAX, BAZ1A, BAZ1B, BBC3,
BCAS2, BCCIP, BCL2, BCL2A1, BCL2L1, BCL2L11, BCL6, BCLAF1, BCR, BDKRB1, BDNF, BGN, BHLHE40, BID, BIN1, BIRC2, BIRC5, BLM, BLMH, BLOC1S4, BMI1, BMP7, BNIP3L, BRAF, BRCA1,
BRCA2, BRCC3, BRD4, BRIP1, BRSK1, BSG, BTD, BTG2, BTRC, BUB1, BUB1B, C1D, C1QBP, C3, CA3, CA7, CA9, CABIN1, CAMLG, CAPN1, CASP1, CASP10, CASP2, CASP3, CASP7,
CASP8, CASP9, CAT, CAV1, CAV3, CBR1, CBX1, CBX3, CBX5, CCAR2, CCDC134, CCDC6, CCL19, CCL2, CCL21, CCL5, CCN2, CCN4, CCNA1, CCNB1, CCND1, CCNE1, CCNF, CCNG1, CCNH,
CCR2, CCR5, CCR7, CD151, CD2, CD200, CD200R1, CD248, CD274, CD4, CD40, CD40LG, CD44, CD55, CD58, CD59, CDC14A, CDC14B, CDC25A, CDC25B, CDC45, CDC6, CDCA2, CDH1, CDH2,
CDH3, CDK1, CDK12, CDK2, CDK4, CDK5, CDK5RAP3, CDK6, CDKN1A, CDKN1B, CDKN2A, CDKN2AIP, CDKN2B-AS1, CDKN2D, CDT1, CECR2, CEP164, CETP, CFH, CFP, CFTR, CHD1L, CHEK1, CHEK2, CHEK2P2,
CHRNA4, CHRNA7, CKM, CLEC9A, CLSPN, CLU, CMIP, CNR1, CNR2, CNSN, COG5, COIL, COMP, COMT, COP1, COPS5, CPB2, CREB1, CRP, CRY2, CRYAB, CRYGD, CRYZ, CSF1, CSF1R,
CSF2, CSF3, CSF3R, CSNK1A1, CSNK2A1, CSNK2B, CST3, CTLA4, CTNNB1, CTSB, CTSG, CTSS, CUL4A, CX3CL1, CX3CR1, CXCL1, CXCL10, CXCL11, CXCL12, CXCL8, CXCL9, CXCR2, CXCR4, CXXC5, CYBA,
CYBB, CYCS, CYGB, CYP11B2, CYP1A1, CYP1B1, CYP2A13, CYP2A6, CYP2C19, CYP2C9, CYP2D6, CYP2E1, DAXX, DAZ1, DAZ2, DBF4, DBI, DCC, DCLRE1A, DCLRE1B, DCLRE1C, DCN, DCX, DDB1, DDB2,
DDIT3, DDX1, DDX21, DDX4, DEFB1, DEFB103B, DEFB4A, DENND2D, DES, DET1, DFFB, DHFR, DHX9, DICER1, DKK1, DLD, DNM1L, DNMT1, DNMT3B, DOT1L, DPYSL4, DROSHA, DTL, DTX3L, DUOX1,
DUOX2, DUSP1, DYNC1H1, DYRK1A, DYRK2, DYSF, E2F1, E2F3, E2F4, E2F6, E2F7, EDN1, EDNRA, EDNRB, EFNA1, EFNA2, EGF, EGFR, EGR1, EIF2A, EIF4G1, ELANE, ELAVL1, ELL, EMD,
ENG, ENO2, EP300, EP400, EPHA2, EPHX1, EPHX2, EPO, EPOR, EPX, ERBB2, ERCC1, ERCC2, ERCC4, ERCC5, ERCC6, ERN1, ESPL1, ESR1, ETV4, EXO1, EXO5, EXOC5, EZH2, F10,
F2R, F3, F9, FAAP100, FAAP24, FABP1, FABP2, FABP4, FABP7, FADS1, FADS2, FAN1, FANCA, FANCB, FANCC, FANCD2, FANCE, FANCF, FANCG, FANCI, FANCL, FANCM, FAS, FASLG, FASN,
FBH1, FBLN1, FBXO32, FBXO5, FBXW7, FCAR, FCGR2B, FEN1, FGF1, FGF10, FGF16, FGF18, FGF2, FGF23, FH, FHIT, FLNA, FLT1, FLT3, FLT4, FN1, FOS, FOSB, FOXM1, FOXO1,
FOXO3, FOXP3, FTL, FUS, FXN, FYN, G2E3, G6PC1, GABPA, GADD45A, GADD45B, GADD45G, GAPDH, GBE1, GCG, GCLC, GDE1, GDF15, GDF5, GDNF, GFAP, GFER, GH1, GHRL, GJA1,
GKN1, GLA, GLRX2, GOLPH3, GPC3, GPX1, GPX4, GRIN1, GRIN3A, GRN, GSK3B, GSTA1, GSTM1, GSTM2, GSTM3, GSTP1, GSTT1, GTF2H4, GTF2H5, GZMA, GZMB, GZMH, GZMK, GZMM, H1-2,
H2AC18, H2AC21, H2AX, H2AZ1, H3-4, H3C14, H4C16, HABP2, HAMP, HAS2, HAT1, HAVCR1, HAX1, HBEGF, HDAC1, HDAC2, HDAC3, HDAC4, HDAC6, HDGF, HFE, HGF, HIC1, HIF1A, HIF3A,
HIPK2, HIRA, HLA-B, HLA-C, HLA-DRB1, HLTF, HMGB1, HMGB2, HMOX1, HMOX2, HNF1B, HNRNPC, HNRNPK, HNRNPUL1, HP, HPSE, HRAS, HSF4, HSP90AA1, HSP90AA2P, HSPA1A, HSPA1B, HSPA4, HSPB1, HSPD1,
HTATIP2, HTRA1, HTRA2, HTT, HUS1, HUWE1, HVCN1, IAPP, ICAM1, ID1, ID3, IDH2, IDO1, IFI16, IFNB1, IFNG, IFNL3, IGF1, IGF1R, IGF2, IGFBP3, IHH, IKBKB, IKBKG, IL10,
IL11, IL12A, IL15, IL17A, IL18, IL1B, IL21, IL22, IL23A, IL24, IL2RA, IL37, IL4, IL4R, IL6, IL6R, ILK, ING1, ING2, INIP, INO80, INSR, INTS3, INTS6, IRF1,
IRF9, ITCH, ITGA6, ITGB2, ITGB4, JAK2, JMY, JUN, JUND, KAT2A, KAT2B, KAT5, KAT8, KDM1A, KDM4A, KDM4B, KDM4D, KDM5B, KDM5C, KEAP1, KIF4A, KIN, KIT, KITLG, KL,
KLB, KLC1, KLF4, KLF5, KLRK1, KMT2A, KMT5A, KMT5B, KMT5C, KPNA4, KRAS, KRT18, L3MBTL1, LAMA1, LAMTOR5, LATS1, LATS2, LCAT, LCN2, LEP, LGALS3, LGR5, LIF, LIG1, LIG3,
LIG4, LMAN1, LMNA, LMX1B, LONP1, LPIN1, LRIG1, LRP1, LRRC3B, LRRK2, LTB, LTO1, MACIR, MACROD1, MACROH2A1, MAD2L1, MADCAM1, MAGEC2, MAP1LC3B, MAP2K3, MAP2K4, MAP3K1, MAP3K7, MAPK1, MAPK14,
MAPK15, MAPK3, MAPK8, MAPKAPK2, MAPT, MATR3, MB, MBL2, MC1R, MCAM, MCF2L, MCL1, MCM10, MCM3AP, MCM7, MCM8, MCM9, MCPH1, MDC1, MDM2, MDM4, MEF2C, MEN1, MEPE, MET,
MFN2, MGMT, MIA2, MIF, MIR106B, MIR107, MIR122, MIR126, MIR15B, MIR16-2, MIR17HG, MIR18A, MIR195, MIR203A, MIR205, MIR208B, MIR210, MIR23A, MIR24-1, MIR27B, MIR30C1, MIR30C2, MIR34A, MIR34C, MIR449A,
MIR499A, MIR630, MIR93, MLH1, MLH3, MMP1, MMP10, MMP13, MMP2, MMP3, MMP7, MMP8, MMP9, MMUT, MPG, MPO, MRE11, MSH2, MSH3, MSH5, MSH6, MSL2, MSRA, MSRB1, MT-ND6,
MT3, MTA1, MTBP, MTHFR, MTOR, MTPAP, MUC1, MUC4, MUM1, MUS81, MUTYH, MYBL2, MYBPC3, MYC, MYCN, MYO18A, MYO6, MYOC, MYT1, NABP1, NABP2, NAT10, NAT2, NBN, NCK1,
NCK2, NCOA7, NEDD4, NEDD8, NEFH, NEFL, NEIL1, NEIL2, NEIL3, NEK1, NEK4, NEK6, NET1, NEWENTRY, NEXN, NFAT5, NFE2L2, NFKB1, NFKB2, NFKBIA, NFYA, NFYB, NGF, NHEJ1, NINJ1,
NKX3-1, NLRP3, NMNAT2, NMRAL1, NONO, NOP53, NOS2, NOS3, NOSTRIN, NOTCH1, NOX1, NOX3, NOX4, NPHS1, NPHS2, NPM1, NPPB, NPTX1, NPY, NQO1, NR1H4, NR1I2, NR2E3, NR4A1, NR4A2,
NRF1, NRG1, NSD2, NSG1, NSMCE2, NTF3, NTHL1, NTRK1, NUCLEOLIN, NUDT1, NUP153, NUSAP1, OGG1, OLR1, OSBP2, OTUB1, OXR1, P2RX1, P2RX7, P2RY1, P2RY2, PADI4, PAGR1, PALB2, PALMD,
PARG, PARK7, PARP1, PARP10, PARP2, PARP3, PARP4, PARP9, PAX5, PAXIP1, PCK2, PCLAF, PCNA, PCNT, PDCD1, PDCD5, PDCD6, PDGFA, PDGFB, PDGFRB, PDIA3, PEA15, PER2, PES1, PGRMC1,
PHB1, PHPT1, PI3, PIAS2, PIDD1, PIF1, PIK3C3, PIM2, PIN1, PINK1, PITX1, PKLR, PLA2G4A, PLAUR, PLCB1, PLK1, PLK2, PLK3, PLS3, PLVAP, PMAIP1, PML, PMP22, PMS1, PMS2,
PNKP, PNPLA3, POLB, POLD2P1, POLD3, POLD4, POLH, POLI, POLK, POLL, POLM, POLN, POLQ, PON1, PON2, POT1, POU2F1, PPARA, PPARG, PPARGC1A, PPM1D, PPM1G, PPP1CC, PPP1R10, PPP1R13L,
PPP1R15A, PPP2R5A, PPP2R5C, PPP4R2, PPP5C, PPP6C, PRDX1, PRDX2, PRDX3, PRDX4, PRDX5, PRDX6, PRKACA, PRKCB, PRKCD, PRKCG, PRKDC, PRKN, PRL, PRMT1, PRNP, PROC, PROCR, PROP1, PRPF19,
PRTN3, PSEN1, PSIP1, PSMD14, PSMD6, PSME3, PTCH1, PTEN, PTGDS, PTGS1, PTGS2, PTPA, PTPN22, PTTG1, PTX3, PVR, RAB27A, RAC1, RAC2, RAD1, RAD18, RAD21, RAD50, RAD51, RAD51C,
RAD52, RAD9A, RAD9B, RAF1, RAG1, RALBP1, RALGDS, RAP2B, RAPGEF3, RARA, RASGRF1, RASSF1, RB1, RBBP6, RBBP8, RBL1, RBL2, RBX1, RCC2, RCHY1, RECK, RECQL, RECQL4, RECQL5, RELA,
REN, REST, RETN, REV1, REV3L, REXO4, RFC1, RFC2, RFWD3, RHOA, RHOJ, RIF1, RIGI, RIPK1, RLBP1, RND3, RNF111, RNF113A, RNF144A, RNF168, RNF169, RNF4, RNF7, RNF8, ROCK1,
RORA, RP2, RPA1, RPA2, RPA4, RPAP1, RPAP3, RPRM, RPS6KA3, RREB1, RRM2, RRM2B, RSF1, RTEL1, RUNX1, RUNX1T1, RUVBL1, RUVBL2, S100A12, S100A4, S100A8, S100A9, S100B, S1PR1, SACS,
SAG, SAT1, SCARB1, SCN11A, SCN2A, SCN9A, SCP2, SCYL1, SDC1, SDHC, SECISBP2, SELE, SELENOH, SELENOK, SELENOS, SELL, SEPTIN2, SEPTIN6, SEPTIN7, SERPINA1, SERPINE1, SERPINF1, SESN2, SETD7, SETX,
SFN, SFPQ, SFTPA1, SFTPA2, SFTPD, SGK1, SGPL1, SHBG, SHH, SIGMAR1, SIRT1, SIRT6, SIRT7, SIVA1, SKP2, SLC11A1, SLC11A2, SLC1A2, SLC22A6, SLC2A1, SLC4A1, SLURP1, SMARCA1, SMARCA4, SMARCA5,
SMARCAL1, SMARCB1, SMARCD3, SMC1A, SMC3, SMCHD1, SMG1, SMUG1, SNAI2, SNAPC2, SNCA, SOCS1, SOCS3, SOCS7, SOD1, SOD2, SOD3, SORT1, SOX4, SP1, SPDYA, SPINK1, SPP1, SPRTN, SPRY2,
SQSTM1, SREBF2, SRSF6, SSB, SSBP1, SSRP1, STAB2, STAG1, STAG2, STAT1, STAT3, STAT5A, STAT5B, STK11, STK39, STRA6, STX6, SUB1, SULT1A1, SULT1A3, SUMO1, SUMO2, SUMO3, SYNE1, SYNGAP1,
SYTL2, TAC1, TAOK1, TCAP, TCEA1, TCEA2, TCF7L2, TDG, TDP1, TEK, TERF2, TERT, TFAM, TFAP4, TFF2, TFF3, TGFB1, TGFB2, TGFBR2, TGM1, TGM2, THBD, THOC1, THOC5, THPO,
THRAP3, TIAM1, TICRR, TIGAR, TIMELESS, TIMP1, TINF2, TIRAP, TLK1, TLK2, TLR1, TLR2, TLR3, TLR4, TLR9, TMBIM6, TMEM109, TNC, TNF, TNFAIP3, TNFRSF10A, TNFRSF10B, TNFRSF11A, TNFRSF11B, TNFRSF1A,
TNFRSF1B, TNFRSF8, TNFSF10, TNFSF11, TNFSF12, TNFSF13, TNFSF13B, TNFSF8, TNIP2, TNKS, TNNI3, TNNT2, TOP1, TOP2A, TOP2B, TOP3B, TOPBP1, TOPORS, TP53, TP53BP1, TP53I3, TP63, TP73, TPD52, TPMT,
TPO, TPP1, TPP2, TPPP, TPSAB1, TRAF6, TRB, TREX1, TRIM24, TRIM28, TRIM33, TRIM39, TRPM2, TRPV1, TRPV4, TSC2, TTI1, TTI2, TTK, TUBG1, TWIST1, TXN, TXNIP, TXNRD1, TYRP1,
UBC, UBE2E1, UBE2N, UBE2T, UBE2V2, UBR5, UCHL1, UCP2, UGT1A1, UGT1A6, UGT1A7, UHRF1, UIMC1, ULK1, ULK2, UNC5A, UNG, UPF1, USP1, USP11, USP28, USP5, USP7, UVSSA, VAV1,
VCAM1, VCP, VDR, VEGFA, VEGFB, VHL, VIM, VIP, VKORC1, VPS33A, VRK1, VWF, WDR83, WEE1, WNT1, WNT16, WRN, WT1, WWOX, XDH, XIAP, XIRP1, XPA, XPC, XPO1,
XRCC1, XRCC2, XRCC3, XRCC4, XRCC5, XRCC6, YAP1, YARS1, YWHAB, ZC3H12A, ZEB2, ZFP36, ZNF143, ZNF350, ZNF420, ZNF668

Gene set: damage
